# Bulbar Palsy

Organism: Homo sapiens
Source: Harmonizome dataset DisGeNET Gene-Disease Associations
Set type: disease
Association: gene-disease associations curated from genetic association studies
Measurement: genetic association by data aggregation from genome-wide association and other genetic association studies

Bulbar weakness (or bulbar palsy) refers to bilateral impairment of function of the lower cranial nerves IX, X, XI and XII, which occurs due to lower motor neuron lesion either at nuclear or fascicular level in the medulla or from bilateral lesions of the lower cranial nerves outside the brain-stem. Bulbar weakness is often associated with difficulty in chewing, weakness of the facial muscles, dysarthria, palatal weakness and regurgitation of fluids, dysphagia, and dysphonia. (Human Phenotype Ontology, HP_0001283)

Genes (48):
- ABCD1 (ATP binding cassette subfamily D member 1)
- ACTA1 (actin alpha 1, skeletal muscle)
- AGRN (agrin)
- AR (androgen receptor)
- ARSA (arylsulfatase A)
- ATXN1 (ataxin 1)
- C9orf72 (C9orf72-SMCR8 complex subunit)
- CACNA1A (calcium voltage-gated channel subunit alpha1 A)
- CHAT (choline O-acetyltransferase)
- CHCHD10 (coiled-coil-helix-coiled-coil-helix domain containing 10)
- CHRNA1 (cholinergic receptor nicotinic alpha 1 subunit)
- CHRNE (cholinergic receptor nicotinic epsilon subunit)
- CNTNAP1 (contactin associated protein 1)
- COL13A1 (collagen type XIII alpha 1 chain)
- CSF2 (colony stimulating factor 2)
- DES (desmin)
- DOK7 (docking protein 7)
- FUS (FUS DNA/RNA binding protein)
- GSN (gelsolin)
- IGFALS (insulin like growth factor binding protein acid labile subunit)
- LAMC2 (laminin subunit gamma 2)
- LMOD3 (leiomodin 3)
- MATR3 (matrin 3)
- MECP2 (methyl-CpG binding protein 2)
- MYH7 (myosin heavy chain 7)
- MYO9A (myosin IXA)
- NEB (nebulin)
- PLAA (phospholipase A2 activating protein)
- RYR1 (ryanodine receptor 1)
- SCN8A (sodium voltage-gated channel alpha subunit 8)
- SELENON (selenoprotein N)
- SLC18A3 (solute carrier family 18 member A3)
- SLC25A1 (solute carrier family 25 member 1)
- SLC52A2 (solute carrier family 52 member 2)
- SLC52A3 (solute carrier family 52 member 3)
- SLC5A7 (solute carrier family 5 member 7)
- SNAP25 (synaptosome associated protein 25)
- SOD1 (superoxide dismutase 1)
- SQSTM1 (sequestosome 1)
- SYT2 (synaptotagmin 2)
- TARDBP (TAR DNA binding protein)
- TBK1 (TANK binding kinase 1)
- TK2 (thymidine kinase 2)
- TPM2 (tropomyosin 2)
- TPM3 (tropomyosin 3)
- TRPM7 (transient receptor potential cation channel subfamily M member 7)
- VAMP1 (vesicle associated membrane protein 1)
- VCP (valosin containing protein)

Link: https://www.disgenet.org/browser/0/1/0/C4082299
